GO term: amylo-alpha-1,6-glucosidase activity
Species: Candida tropicalis MYA-3404
Database: Gene Ontology annotations
Description: Catalysis of the hydrolysis of (1->6)-alpha-D-glucosidic branch linkages in glycogen phosphorylase limit dextrin. Limit dextrin is the highly branched core that remains after exhaustive treatment of glycogen with glycogen phosphorylase. It is formed because these enzymes cannot hydrolyze the (1->6) glycosidic linkages present.
Identifier: GO:0004135
Synonyms: amylo-1,6-glucosidase activity
Parent terms: is a alpha-glucosidase activity
Aspect: molecular function
Evidence codes: IEA electronic annotation

Genes annotated directly (1):
- GDB1 (bifunctional 4-alpha-glucanotransferase/amylo-alpha-1,6-glucosidase): enables, IEA
